Organism: Homo sapiens
Source: Enrichr library GO Molecular Function 2026
Set type: genes annotated to a Gene Ontology molecular function
Resource: http://www.geneontology.org/

Genes (76):
ADCYAP1R1 APLNR AVPR1A AVPR1B AVPR2 BDKRB1 BDKRB2 BRS3 CALCR CCKAR CCKBR CRHR1 CRHR2 CX3CR1 EDNRA EDNRB FPR1 FPR2 FPR3 FSHR GCGR GHRHR GIPR GLP1R GLP2R
GPR171 GPR32 GPR37 GPR37L1 GPR83 GPR84 GRPR HCRTR1 HCRTR2 INPP5K KISS1R LHCGR LTB4R LTB4R2 MAS1 MC1R MC2R MC3R MC4R MC5R MCHR1 MLNR NLRP6 NMBR NMUR1
NMUR2 NPFFR1 NPFFR2 NPR1 NPR3 NPSR1 NPY1R NPY2R OPRD1 OPRK1 OPRL1 OXTR PRLHR PTH1R PTH2R RXFP1 RXFP2 S1PR2 SCTR SORCS1 SORCS2 SORCS3 TSHR UTS2R VIPR1
VIPR2

Gene set: G Protein-Coupled Peptide Receptor Activity (GO:0008528)
